Phenotype: increased nucleus:cytoplasm ratio
Species: Schizosaccharomyces pombe
Database: PomBase single-locus phenotype annotations
Description: A cell phenotype observed in the vegetative growth phase of the life cycle in which the ratio of the nuclear volume to the total cell volume is greater than normal (the ration observed in wild type is approximately 0.076-0.089).
Identifier: FYPO:0006926
Synonyms: increased nuclear:cytoplasmic ratio; increased nuclear:cytoplasmic volume ratio; increased nucleus:cell volume ratio; increased nucleus:cytoplasm ratio during vegetative growth; increased nucleus:cytoplasm volume ratio
Parent terms: is a abnormal cellular physical quality phenotype during vegetative growth

Genes whose perturbation gives this phenotype (33):
- mlo3 (RNA-binding protein Mlo3): mlo3delta (deletion, microscopy) PMID:28545058
- uaf2 (U2 auxiliary factor small subunit Uaf2): uaf2delta (deletion, microscopy) PMID:30759079
- rae1 (nucleoporin Rae1): rae1-167 (unknown, Not assayed or wild type, microscopy) PMID:28545058; rae1-167 (unknown, Not assayed or wild type, microscopy) PMID:31015410
- cft2 (mRNA processing protein Cft2): cft2delta (deletion, microscopy) PMID:30759079
- ypa2 (serine/threonine-protein phosphatase 2A activator 2): ypa2delta (deletion, microscopy) PMID:28545058
- dss1 (proteasome regulatory particle lid subunit Dss1): dss1delta (deletion, microscopy) PMID:28545058
- nup107 (nucleoporin Nup107): nup107delta (deletion, microscopy) PMID:30759079
- smg1 (Sm snRNP core protein Smg1): smg1delta (deletion, microscopy) PMID:30759079
- msl1 (U2 snRNP-associated protein Msl1): msl1delta (deletion, microscopy) PMID:30759079
- rrp6 (exosome 3'-5' exoribonuclease subunit Rrp6): rrp6delta (deletion, microscopy) PMID:30759079
- nop10 (snoRNP complex protein): nop10delta (deletion, microscopy) PMID:30759079
- pvg5 (Golgi 4,6-pyruvylated galactose (PvGal) residue biosynthesis protein Pvg5): pvg5delta (deletion, microscopy) PMID:28545058
- nem2 (protein phosphatase regulator Nem2): nem2delta (deletion, microscopy) PMID:28545058
- ifh1 (TOR signaling pathway transcriptional corepressor Ifh1): crf1delta (deletion, microscopy) PMID:28545058
- dcd1 (deoxycytidylate deaminase): dcd1delta (deletion, microscopy) PMID:28545058
- sfb3 (COPII-coated vesicle-associated protein Sfb3): sfb3delta (deletion, microscopy) PMID:30759079
- caf1 (CCR4-NOT core DEDD family RNase subunit Caf1): caf1delta (deletion, microscopy) PMID:28545058
- nem1 (Nem1-Spo7 phosphatase complex catalytic subunit Nem1): nem1delta (deletion, microscopy) PMID:28545058; nem1delta (deletion, microscopy) PMID:31015410
- tfb4 (transcription factor TFIIH complex subunit Tfb4): tfb4delta (deletion, microscopy) PMID:30759079
- cut8 (nuclear proteasome tethering factor Cut8): cut8delta (deletion, microscopy) PMID:28545058
- prp4 (serine/threonine protein kinase Prp4): prp4delta (deletion, microscopy) PMID:30759079
- rib5 (riboflavin synthase Rib5): rib5delta (deletion, microscopy) PMID:30759079
- upf3 (protein upf3): upf3delta (deletion, microscopy) PMID:28545058
- fta2 (CENP-P family protein Fta2): fta2delta (deletion, microscopy) PMID:30759079
- smn1 (SMN complex subunit Smn1/Gem1): smn1delta (deletion, microscopy) PMID:30759079
- asa1 (ASTRA-associated protein 1 Asa1): asa1delta (deletion, microscopy) PMID:30759079
- lem2 (LEM domain nuclear inner membrane protein Heh1/Lem2): lem2delta (deletion, microscopy) PMID:31015410
- dfr1 (dihydrofolate reductase/ lysophospholipase fusion protein Dfr1): dfr1delta (deletion, microscopy) PMID:30759079
- trm112 (methyltransferase complex regulatory subunit Trm112): trm112delta (deletion, microscopy) PMID:28545058
- kms2 (protein Kms2): kms2delta (deletion, microscopy) PMID:30759079
- exo70 (exocyst complex subunit Exo70): exo70delta (deletion, microscopy) PMID:28545058
- yox1 (MBF complex corepressor Yox1): yox1delta (deletion, microscopy) PMID:28545058
- prp38 (U4/U5/U6 small nuclear ribonucleoprotein complex subunit PRP38): prp38delta (deletion, microscopy) PMID:30759079
